Organism: Homo sapiens
Source: miEAA, NPInter mature

microRNAs (15):
hsa-miR-539-5p hsa-miR-149-3p hsa-miR-151a-3p hsa-miR-92a-1-5p hsa-miR-576-3p hsa-miR-574-3p hsa-miR-135b-3p hsa-miR-185-3p hsa-miR-4303 hsa-miR-498-5p hsa-miR-4306 hsa-miR-383-5p hsa-miR-3132 hsa-miR-504-5p hsa-miR-15b-3p

microRNA set: TFR2
